Gene set: myogenic
Species: Homo sapiens
Database: Harmonizome dataset GeneRIF Biological Term Annotations
Set type: biological term
Association: gene-biological term associations from literature-supported statements describing functions of genes
Measurement: association by literature curation

Genes (117):
MAP3K2, RIPOR2, LMO7, SPRY2, MAPK3, DMD, MEGF10, HINFP, EPO, SIRT1, MS4A1, RBM38, NODAL, MYF5, MYOCD, ANGPT1, ARHGEF25, BMP4, CDKN2A, IGF2, VEGFA, NEU2, FOXO1, KLF15, GSK3B,
ADAM12, CSPG4, TSHZ3, NFKB1, TIMP3, TEK, IGF1, PAPPA, RNASEL, TNFRSF12A, MBNL1, RETN, CCN3, KMT5B, CDKN1C, MIR206, SRF, MAP2K5, WNT7A, DYSF, KCNB2, ID3, MAPK1, RIPK2, MEF2C,
NOS3, MYOG, CAPN3, MEF2A, AKAP6, TCF3, SIK1, HMOX1, NGFR, PRKN, TAL1, CNTF, FGF4, PLPP7, HLA-DQB1, CRYAB, KMT5C, ROCK1, ITGA7, SOX9, SVIL, IL15, PLCB1, GATA4, TGFB1I1,
HGF, GREM1, YAP1, IL4, MIR16-1, BMP6, LMNA, KCNS3, PTPN11, MSTN, BTBD1, PFKFB3, MEF2B, SRA1, FXR1, ALDH1A1, MAPK7, MCAM, PROM1, KIT, DNM1L, FSHMD1A, PAX7, RANBP9, MYOD1,
HLA-DRB1, WT1, DUX4L1, ACVR1, MYF6, RBM24, PAX3, MAP3K3, TNFSF12, RHOA, EMILIN1, GAB1, HEY1, ANKRD2, SLC8A1, MRTFA, SPHK1
